Organism: Homo sapiens
Source: ChEA3, ARCHS4 co-expression library
Content: the 300 genes whose expression follows the factor's most closely across public RNA-seq samples

Co-expressed genes (300):
DNMT3A, NR6A1, TERF1, DPPA4, HELLS, CRIPTO, SKIL, RPS6KA6, LRAT, NANOG, KCNJ3, USP44, NEUROD2, FGF23, L1TD1, ZFP42, EIF4E, SINHCAF, POLR3G, LSM12, SALL4, GDPGP1, RPSAP48, RO60, METTL8,
KCNJ2, CNNM2, RRP15, TOR1AIP2, BAG4, VSIG10, GMFB, RAB12, FLVCR1, USP8, NUCB1, MRPL42, MARVELD2, RAB5C, ZNF562, MMS22L, ZNF850, SDF4, SET, SHOX, SLITRK5, AASS, PARD6B, G3BP1, LRRC57,
GNB2, PAFAH1B2, NUP155, PLEKHA3, CRIPTO3, RAB1B, NAA15, ZNF814, GAPDHP28, ZNF891, GAPDHP15, CXADR, TMED10P2, GRINA, ZNF431, GAPDHP39, TMEM33, PHC1, TMED10P1, ZIC2, ZNF286A, GJC1, PAICS, TMTC3, MSH2,
HNRNPA1P54, PRRG3, ZNF26, ANP32E, TLK1, GAPDHP67, LCLAT1, OTUD6B, NUP43, ADAT2, ANKRD18CP, AEBP2, ZNG1C, SLC16A1, NPM1, MINK1, MAFF, EXOSC6, ENAH, BCAT1, APH1A, BEND3, SZRD1, KNOP1, GLB1L3,
BTBD7P1, NEDD4L, RBM28, CLPTM1, GAPDHP2, ISY1-RAB43, GAPDHP73, HOMEZ, HEPACAM, TLE5, ASB3, SEC61A1, ABHD12B, DCP2, P4HB, NDUFV3, MGA, FAM124A, CFL1, GRPEL2P2, CAPNS1, PRKACA, GRPEL2, RAB35, SHISA9,
TRIM59, YPEL5P2, EIF2S3, SRSF6, HHLA1, GNB1, CHMP4B, RIF1, GAPDHP71, INTU, ZNF302, GANAB, MAK16, RPAP2, ARHGDIA, TMED9, PPP1R9B, TRIM71, ATAD3C, BNIP3P17, CEP43, S1PR2, MTAP, KCNJ14, AKT1,
ACADVL, ZNF383, VASH2, NSMCE2, GAPDHP36, ATP6AP1, NOL9, POFUT3, NAPA, LASP1, ZNF280B, ZNF8, ZNF587, PLEKHM2, DFFA, ACVR2B, LMF2, TNRC6B, XRCC2, PRKCSH, PIAS2, PRPF40A, KCNJ15, ZNF286B, SRFBP1,
MPV17L, PNPLA6, GULP1, WDR12, WDPCP, GAN, UBE2W, GNAI2, BAG6, ELOVL6, MAP7D1, SENP5, CCDC122, RAD54L2, DCAF13, CNMD, ANXA11, CBX5, CYSLTR1, ANXA6, CENPK, LRP10, TRIM13, PTPA, ATXN3,
DNAJC5, GTF2H2, LCMT2, CIC, SNRPD1, PCDHB1, APOOL, TMEM259, TFE3, APELA, ATXN7L3, ATAD5, NUDT19, PGGT1B, GAPDHP61, TBC1D9B, PGBD4, CNOT9, CPSF2, LDHB, NAE1, ZBTB8A, MAPK1IP1L, WDTC1, BSG,
IRF2BPL, CTDNEP1, PROS2P, SLC35E3, GAPDHP69, ORC4, TBL1XR1, QSER1, ZNF557, SKA1, PFKL, BARD1, YKT6, EIF2S2, MOGS, TMEM41B, GINS1, GAPDHP40, BCDIN3D, PLXNB2, LAMP1, NFE2L1, BROX, METTL2A, DOCK7,
SCAND2P, MGAT4B, PPAT, PAN3, PPP6R1, CFAP69, NELFB, DNA2, CA5A, INPPL1, ADAMTSL3, CHPF2, CACNA1D, QTRT2, RNF168, PSAP, OGFR, TPD52L2, DMAC2L, CAPZB, CD81, ZNF738, CCNC, FLOT1, PUS7L,
ADNP, SNRPN, DNAJB2, TMEM170A, PRDM14, SCLY, JADE1, MTPAP, PPP1R12C, AFG2A, ATP6V0C, ANAPC2, FBXO22, TAOK2, FGF13, FAM221A, MDM4, PKN1, TIGD1, ZC3H8, PAWR, ZBTB8B, FRK, HNRNPUL2-BSCL2, LIN7C

Transcription factor: ZNF121 (zinc finger protein 121)
